# transcription initiation at RNA polymerase II promoter

Organism: Bos taurus
Source: Gene Ontology annotations
Aspect: biological process
Evidence codes: IBA biological aspect of ancestor; IEA electronic annotation; ISS sequence or structural similarity

A transcription initiation process that takes place at a RNA polymerase II gene promoter. Messenger RNAs (mRNA) genes, as well as some non-coding RNAs, are transcribed by RNA polymerase II.

Genes annotated directly (2):
- GTF2B (general transcription factor IIB): involved in, ISS
- ERCC2 (ERCC excision repair 2, TFIIH core complex helicase subunit): involved in, ISS

Genes annotated directly: involved in, IEA (20):
- GTF2H5 (general transcription factor IIH subunit 5)
- POLR2M (RNA polymerase II subunit M)
- GTF2A1 (general transcription factor IIA subunit 1)
- POLR2K (RNA polymerase II, I and III subunit K)
- POLR2E (RNA polymerase II, I and III subunit E)
- GTF2A2 (general transcription factor IIA subunit 2)
- TAF6L (TATA-box binding protein associated factor 6 like)
- TAF7L (TATA-box binding protein associated factor 7 like)
- LOC112442960 (transcription initiation factor TFIID subunit 11)
- ELOC (elongin C)
- POLR2L (RNA polymerase II, I and III subunit L)
- POLR2H (RNA polymerase II, I and III subunit H)
- MNAT1 (MNAT1 component of CDK activating kinase)
- LOC511494 (uncharacterized LOC511494)
- TAF7 (TATA-box binding protein associated factor 7)
- TAF6 (TATA-box binding protein associated factor 6)
- GTF2H1 (general transcription factor IIH subunit 1)
- TAF11 (TATA-box binding protein associated factor 11)
- MAZ (MYC associated zinc finger protein)
- POLR2C (RNA polymerase II subunit C)

Genes annotated directly: involved in, IBA (7):
- TAF4B (TATA-box binding protein associated factor 4b)
- TAF8 (TATA-box binding protein associated factor 8)
- GTF2H3 (general transcription factor IIH subunit 3)
- POLR2D (RNA polymerase II subunit D)
- CCNH (cyclin H)
- GTF2H2 (general transcription factor IIH, polypeptide 2, 44kDa)
- TAF2 (TATA-box binding protein associated factor 2)

Genes annotated directly: involved in, IEA; IBA (7):
ERCC3, GTF2A1L, GTF2E1, GTF2E2, GTF2F1, GTF2F2, POLR2G

Genes annotated directly: involved in, IBA; IEA (4):
- TAF4 (TATA-box binding protein associated factor 4)
- POLR2B (RNA polymerase II subunit B)
- TAF5 (TATA-box binding protein associated factor 5)
- POLR2I (RNA polymerase II subunit I)

Further genes annotated to more specific terms (58):
AICDA, APEX1, APOBEC1, APOBEC2, ARID5B, ARMC5, ASH2L, ATAD2, ATAD2B, ATF2, BRD7, CTCFL, DPY30, EP300, ESR1, FAM47E, GLYR1, INTS1, INTS11, INTS12, INTS13, INTS14, INTS15, INTS3, INTS4,
INTS6, INTS7, INTS9, KAT7, KAT8, KDM5A, KMT2A, LOC100300042, MACROH2A1, MEN1, MYOCD, NOC2L, OGG1, PHF2, PPP2CA, PRMT3, RBBP5, RBM14, SMARCA4, SMARCB1, SMARCD1, SPHK2, TAF12, TAF3, TAF9,
TET1, TET2, TRMT112, USP21, VPS72, WBP2, WDR5, ZNHIT1

Identifier: GO:0006367
Synonyms: transcription initiation from Pol II promoter; transcription initiation from RNA polymerase II promoter
Parent terms: is a DNA-templated transcription initiation; part of transcription by RNA polymerase II
Child terms with annotated genes: transcriptional start site selection at RNA polymerase II promoter (1); transcription initiation-coupled chromatin remodeling (41); RNA polymerase II preinitiation complex assembly (15); RNA polymerase II transcription initiation surveillance (13)
